GO term: molybdopterin cofactor binding
Species: Bos taurus
Database: Gene Ontology annotations
Description: Binding to a molybdopterin cofactor (Moco), essential for the catalytic activity of some enzymes, e.g. sulfite oxidase, xanthine dehydrogenase, and aldehyde oxidase. The cofactor consists of a mononuclear molybdenum (Mo-molybdopterin) or tungsten ion (W-molybdopterin) coordinated by one or two molybdopterin ligands.
Identifier: GO:0043546
Synonyms: Moco binding
Parent terms: is a binding
Aspect: molecular function
Evidence codes: IBA biological aspect of ancestor; IDA direct assay; IEA electronic annotation; ISS sequence or structural similarity

Genes annotated directly (5):
- GPHN (gephyrin): enables, IEA
- XDH (xanthine dehydrogenase): enables, IDA PMID:11005854; IEA; ISS
- MTARC2 (mitochondrial amidoxime reducing component 2): enables, IBA; IEA
- MTARC1 (mitochondrial amidoxime reducing component 1): enables, IBA; IEA
- AOX1 (aldehyde oxidase 1): enables, IEA; ISS
